U2AF1L5
Homo sapiens, Enrichr library huMAP

Set type: proteins that physically interact with the named protein or belong to its complex
Resource: http://proteincomplexes.org/

Genes (19):
CDC73, DDX46, DDX5, EFTUD2, LUC7L, LUC7L3, PPIG, PRP4K, PRPF40A, PRPF8, PSIP1, RBM39, SNRNP70, SRRM2, SRSF11, SRSF6, THOC2, THRAP3, U2SURP
